Organism: Xenopus laevis
Source: Gene Ontology annotations (part 2 of 2)
Aspect: cellular component
Further genes annotated only to more specific terms: 2762
Evidence codes: IDA direct assay; IEA electronic annotation; ISA sequence alignment; ISS sequence or structural similarity; NAS non-traceable author statement

Genes annotated directly: located in, IEA, continued:
slc34a2.L, fut8.S, trpa1.L, slc39a11.L, kcnj21.L, lyn.L, slc41a3.L, tm4sf1.L, cldn7.L, bin1.S, gpr101.S, slc12a2.L, fzd10.S, hs2st1.S, ptprm.S, gpr22l.S, gpm6a.S, drd1.S, aqp7.S, agtr1.L, hrh4.f6.L, dnajc5g.S, cacng7.S, prtg.S, slco3a1.S,
dhcr7.S, ddost.L, XB5947713.L, snph.L, slc25a13.L, syt6.S, man1c1.L, uqcrfs1.S, tmed10.L, slc25a11.L, XB5949738.L, atp5mc3.L, chn2.S, tm4sf1.S, abcg2.S, adra2b.L, slc30a2.L, fxyd7.S, erbb4.S, selenbp1.S, sfxn3.L, tspan12.L, napa.L, XB990816.S, tmem50a.L,
slc7a1.S, rfng.L, spred3.L, sema4d.L, st7l.L, tmem120b.S, aqp4.L, tspan2.L, slc20a2.S, dse.L, kcnq1.L, lrrn1.L, lpcat4.L, tmem38b.L, paqr4.S, ptgir.L, kcnn1.S, kcna5.L, kcnk13.S, lpar4.S, nipal4.L, prf1.L, entrep2.S, vamp7.S, slc25a16.S,
faslg.L, aph1a.S, ctnnb1.S, slc25a3.L, acvr2b.S, cxcr4.L, trhde.L, ptprb.L, clmp.L, tnfrsf11a.L, cacna1b.S, cd37.S, sdhc.S, atp13a1.L, kcna7.S, gpr132.S, bcl2.S, rims2.L, mtcl1.L, lifr.L, rtp3b.S, snn.L, shisal2a.L, phb1.L, gpr65.L,
telo2.L, ksr1.L, rgs17.S, tmtc3.L, glce.L, clic3.L, casr.S, npdc1.2.S, tpte2.S, igf1r.S, chst9l.S, abcb9.L, plekha8.L, atp6v0e1.L, pign.S, oprd1.S, mmp16.L, dll3.L, kiss1r.L, slc25a16.L, efnb3.L, atp4a.S, trpa1.S, slitrk4.L, cyb5r2.L,
slc16a1.S, slc44a4.L, lamp2.S, oca2.L, mchr1.2.L, rer1.S, slc16a7.L, avpr1a.L, tspan14.S, slc41a2.L, tmem200a.L, lrfn5.L, clmn.S, vamp5.S, rgr.L, fam8a1.S, slc25a11.S, trarg1.S, tmem178.2.L, egfr.S, slc39a6.S, pcdh17.L, prnp.L, asic4.S, gpr65.S,
tspan1.S, cyria.S, duoxa1.S, smim22.S, acer3.S, plekha7.L, brs3.L, chrnb3.S, popdc3.L, tmem237.L, slc35g2.L, cacng6.L, slc40a1.S, ogfrl1.S, itga8.S, dlg1.S, slc12a4.S, spry3.L, insrr.L, XB5734924.S, dnaja4.L, tnfsf11.S, mcam.S, kras.S, paqr8.S,
osbp.L, slc30a4.S, gpaa1.L, tmem230.L, cdh22.L, slc16a1.L, slc5a2.L, rab40b.L, ngfr.L, sptb.L, cd302.S, pam.L, jak1.L, ndufs1.S, il6r.L, mhc1a-like.L, fgfr3.L, aplnr.S, ackr3.S, fam171a1.S, best1.L, rala.L, antxr2.S, cldn22.L, zdhhc3.L,
arhgap1.S, atp6v0b.L, rhbdf2.L, vegfd.L, adra2a.S, syt7.L, sag.L, XB990428.L, degs3.L, sdha.S, spry3.S, hhipl1.L, b3galt5l.L, orai2.S, rnft2.S, laptm4a.S, frem2.L, rxfp1.S, cd247.S, adcy1.L, jph4.L, b3galt1l.2.L, chrna1.L, appbp2.S, pigp.L,
fkbp11.L, gpsm1.L, rhbdl1.S, kcnmb4.L, nlgn2.S, immp2l.L, acer2.S, mtmr4.L, slc41a3.S, c3ar1.L, ncf1.L, gpr155.L, map1lc3a.L, slc9b2.L, kcnv1.L, lamp2.L, tex261.L, uts2r.L, rnf145l.L, b3glct.L, itgb4.L, alg10.S, degs2.L, cdon.S, faslg.S,
lpar5.S, serinc2.S, slc27a4.S, gpr52.S, rnf19a.S, ppm1g.L, abcb1.L, tlcd2.S, tmem111.S, cadm4.L, kcnk16.L, stx16.S, slc37a2.S, tspan5.S, b3gnt3.S, tm9sf4.S, pigc.L, sfxn2.S, igsf3.S, slc2a6.L, syngr2.S, gpr107.S, entpd3.L, ucp2.S, tmbim1.L,
nt5e.S, rgs19.L, tspan31.S, aqp12a.S, sppl2a.S, kcnj5.L, gypc.L, tmtc1.L, cnga2.L, pmp22.L, kit.L, vn2r1.S, ephb3.S, mfsd14bl.L, diras1.S, nipal3.L, sdc1.L, slurp1l.S, phlpp1.S, ptchd4.L, gdpd1.L, cd38.L, cnksr3.S, bnip3.S, kcna3.S,
jak2.L, slc45a4.S, lhfpl2.L, lamp1.L, syt1.S, vps45.S, gpr87.S, herpud1.L, drd5.L, kcnj15.S, frmd3.S, herpud1.S, kcng4.L, cldn3.L, stx1a.L, lrfn1.2.S, slc66a2.2.L, slc7a3.L, slc30a9.L, mfn1.S, neo1.S, tvp23b.L, tspan14.L, cox15.S, mgat2.S,
sstr5.L, tmem181.S, kcnk9.L, atp6v1h.S, tmem132c.S, marcksl1.S, gpr150.L, gpr160.L, was.L, tgfbr2.S, ndufs6.S, hpse2.L, cnr1.L, itpr1.S, kcna1.L, bcam.L, ptgir.S, slc7a6.L, kdelr3.S, pam.S, tspan33.L, gal3st4.3.S, nceh1.L, ptprm.L, slc25a34.L,
kdr.S, cachd1.S, rtn1.S, kcnq2.L, fndc3c.S, pkn3.L, pkhd1l1.L, slc25a20.S, chpt1.S, slc60a1.S, kcnk6.S, cldn15.L, adam19.S, xylt1.S, nsg2.L, clptm1.L, rtp3a.3.L, egfl6.S, cdh12.S, fat2.S, atrn.S, cyrib.L, lrrc3.S, cldn6.2.L, nox1.L,
phlpp1.L, lrtm1.S, adora2a.L, lpar3.S, jak1.S, sytl5.S, sh2b2.S, slc38a4.S, slc10a3.S, gria4.L, loxl2.S, irgq.L, trarg1.L, plekhb2.S, gpbar1.S, XB5799637.L, fzd4.S, panx1.L, tm2d1.L, pkmyt1.L, cnih4.S, ptprn.L, cd28.S, slc10a4.S, spred3.S,
pcdha13.S, syt17.L, npc1l1.L, jph2.L, slc13a4l.S, hrh4.f3.L, gper1.L, slc22a5.L, flvcr1.S, il6r.S, mpzl2.L, nmur1.L, brs3.S, gpr146.S, gpm6b.S, atp6v0e1.S, scnn1g.S, gsg1l2l.L, elmo1.L, slc71a1.S, atp1b1.L, lrrn1l.L, tmtc2.S, sgcz.L, marveld3.L,
mc3r.S, ttyh3.L, emc7.S, atp6v1c1.S, kcnk10.L, opn1sw2.S, adam17.L, kcns1.L, cd276.S, fxyd1.S, rab30.L, gp9.L, erg28.L, paqr3.L, gal3st4.3.L, slc5a7.L, slc18a1.S, gpr21.S, ncam1.S, mpv17l2.L, slc38a3.L, lrfn1.L, jup.S, lim2.L, trpv1.L,
slc35a3.L, frem1.L, slc4a9.L, slc68a1.S, atp10b.L, tmem39a.L, cnih3.S, ptprf.L, gpr84.S, chrna2.L, flot2.L, tspan6.S, tlcd4.S, tbc1d20.2.L, cldn19.L, XB5993457.S, XB5961369.S, chrng.L, lingo1.L, slc7a14.L, lingo2.L, erbb3.L, clrn2.S, degs1.S, cacng4.L,
lpar1.L, met.L, scnn1b.L, agtrap.L, slc38a5.L, fgfr4.S, syne2.L, bcam.S, adam10.S, slc44a3.L, ssr3.L, calhm4.S, mfsd6.S, htr2b.L, ndrg4.S, tmem37.L, rgs9bp.S, kcnb2.S, slc25a10.L, dennd5b.L, cldn19.S, p2ry2.L, kcng3.L, dsc3.S, tmem230.S,
zdhhc21.S, rgs20.S, mc5r.S, atp2c2.S, grk7.L, slc6a8l.S, sspn.S, gpr4.S, ptk7.S, elovl2.S, slitrk6.L, atp6v0b.S, p2ry10.S, rtp3e.3.L, ptpro.L, slc25a22l.S, mal.3.L, chrna4.S, sidt2.L, slc35d1.S, gca.L, slc39a3.L, asic2.S, atp8a1.L, gpa33.L,
cldn1.L, il18rap.L, gcnt1.L, pdgfa.S, spcs3.S, gabra2.L, rhcg.S, tmem63b.S, cldn8.L, unc93b1.L, XB987369.L, crhr2.L, tmem37.S, atp8a1.S, rabac1.S, gpr176.L, edem2.L, immp1l.L, mtcl1.S, XB5871033.S, ltap1.S, xkr4.S, ghr.L, slc6a4.S, cd151.S,
faxdc2.L, kcnj3.S, rom1.S, slc6a19.S, slc26a1.L, fgfr2.S, lyn.S, slc26a5.L, abca8.L, abcc3.L, slc25a27.L, fxyd6.S, tmub1.S, slc1a7.S, lman2l.S, fzd6.S, slc37a2.L, mal2.L, rhbg.L, grin2b.L, ndufs1.L, slc30a4.L, lgr5.S, tmcc2.S, cd81.L,
pcdh8.2.S, afg3l1.S, tmem132b.S, opn8.S, tmem39a.S, picalm.L, vsir.S, sema3fl.L, areg.S, nipal2.S, aplp1.S, cnnm2.S, cldn14.L, vasn.L, tmem123.S, tmem9b.L, slc9a1.L, tmprss9.L, mhc2-dcb.L, tmem184c.L, gpr174.L, stard10.L, mctp2.L, slitrk1.S, cldn17.3.S,
tmem30a.L, slc2a13.S, slc35h1.S, glra2.S, bambi.L, drd4.S, atp8b1.S, sgms2.L, sstr2.L, lpar1.S, mamdc2.L, npy5r.L, nlgn3.L, kcnq1.S, agk.S, hcar1.S, rhbdd2.L, pdgfb.L, nfxl1.L, ncstn.L, ogfrl1.L, calhm3.S, nmur2.L, XB5848842.L, sdhd.L,
ap2a1.L, kcnn2.L, gpr156.S, drd2.S, fads2.S, abcc10.L, upk1a.S, kcng4.S, nrp1.L, slc16a9.L, clic1.L, fut8.L, chrm4.S, stx18.S, cmtm7.S, arhgap32.L, calhm4.L, tmem131l.S, slc7a1.L, clcc1.L, XB5962511.S, gpr50.L, cfl2.S, fibcd1.S, laptm4a.L,
stxbp1.S, XB5796436.L, cckbr.S, ptch2.S, tmed10.S, lrfn5.S, tnf.S, rpn1.L, cdh15.L, dll4.L, prss12.L, chrna4.L, tm2d3.S, slc37a1.L, bcl2l1.S, trhr.S, trpc4.L, slc18a3.L, slc2a12.L, ppm1g.S, slc25a22l.L, sdc2.L, vangl1.S, tmem100.S, slc67a2.L,
slc35f2.L, slc35e3.S, cdh6.S, atp1b4.L, epb41l4a.L, htr2a.S, ednra.L, sybu.S, cd28.L, itga8.L, rnf149.S, dag1.L, immp1l.S, adam17.S, dpagt1.L, sv2b.S, gpr142.S, cnih3.L, cystm1.S, marcks.L, tnfrsf10b.S, vsig1.L, clcn3.L, kcnn4.L, gpr68.L,
gca.S, gprc5b.L, b3galt5.2.S, spa17.S, tacr1.S, abcg1.L, slc8a1.L, b3galt2.L, trpv4l.2.L, ugt1a6.S, fgfr4.L, tmem163.L, abhd3.L, vamp2.L, lrrc3b.L, ndufs3.S, kcnab2.L, timmdc1.L, hepacam2l.L, cachd1.L, snx2.S, ldlrad3.L, slc35d2.S, sat2.L, ptprf.S,
il17re.S, kcnf1.L, ksr2.L, bpnt2.L, tmcc2.L, ppm1l.L, lrrc8a.S, cadm1.L, elovl1.L, atp2c1.L, syt9.L, cldnd1.L, frs3.S, slc2a2.L, rgs19.S, slc13a2.L, tbc1d13.L, tmem234.L, kcnmb3.L, ormdl2.L, erbb2.L, slc26a7.L, il10rb.L, cnga3.L, smpd4.L,
cldn12.S, tmem198l.L, tmem184c.S, tm6sf2.L, bpnt2.S, mpp7.L, b3galt6.S, ncam1.L, fndc4.L, dock1.L, palm.S, gdpd1.S, slc7a8.S, slc25a30.L, sgcz.S, tmem220.L, atp6v0a4.L, tgfbr3.L, htr1b.S, cdhr1.S, fzd2.L, rprm.L, mctp1.L, picalml.S, lingo2.S,
inppl1b.L, zdhhc2.L, dnm2.S, slc6a20.L, cnr2.S, rgs6.S, slc31a2.S, calhm2.S, gnat2.S, kdelr1.L, gpr34.L, kcnh4.L, gxylt2.S, rgs20.L, lpcat2.S, pkmyt1.S, gdpd2.L, lrp10.S, sgcd.L, XB5829846.L, atp13a4.S, cog3.S, shisa7.S, nphs2.L, nucb2.S,
trpv4.L, slc2a1.L, tmem184b.S, gria3.L, pcdh12.S, kcne2.L, golm2.S, tlr1.L, myof.L, tmem111.L, sft2d1.S, slc9a5.L, tmtops.L, lgr5.L, gba2.S, slmap.L, was.S, odr4.L, hpca.S, slc22a23.L, ntrk2.L, sypl1.L, hvcn1.S, abcc2.L, cd36.S,
phb2.S, kcna7.L, pcdh20.L, syne3.S, xkr9.L, snx2.L, mtcl2.S, dpy19l1.L, hras.L, golm1.S, kremen2.L, syngr1.S, st7.L, XB5726496.S, ltc4s.2.L, cyb5b.L, abhd3.S, tbc1d20.L, sv2c.L, sh3gl3.L, efna5.S, rtp3a.2.L, tmem229b.L, cadm2.L, ucp1.L,
arhgap17.S, atp4b.S, edem1.L, pik3r4.L, pik3r1.L, cckar.S, oprm1.S, atp2b2.L, lrp2.L, gsg1l2l.S, cdh3.S, pet100.L, ednrb.S, bace2.L, xpr1.S, dhrs3.L, rab32.L, tspan3.S, gpr26.L, sec11c.L, trpm8.L, krtcap2.L, dsel.L, diras3.L, diras2.S,
plxdc2.L, spred2.L, kcnab3.L, ykt6.L, slc38a11.L, xkr7.S, gxylt2.L, ubxn6.L, snca.S, csf1.S, slc38a10.S, grin1.L, pgap6.L, tmtc4.L, slc1a3.L, asic4.L, cnih1.L, rnf150.L, lrfn4.L, XB5721641.L, duoxa1.L, sema3fl.S, oxtr.S, astl.L, slc41a1.S,
ank3.L, nsg2.S, cacng1.S, fkbp11.S, tcta.S, lman1.S, unc5b.S, srd5a2.L, ext1.L, pex19.S, slc30a1.S, mrc1.S, grina.L, slc11a1.L, stx16.L, tnfrsf14.L, paqr6.L, ebag9.L, scn5a.S, kcnj16.S, elovl1.S, npr1.L, b3gat1l.L, syp.L, slc15a4.L,
sec22b.S, asic2.L, tacr3.L, cyp2d6.S, slc6a4.L, gpm6b.L, srd5a3.L, dnaja2.S, atp1a2.L, XB5765047.L, slc7a9.S, tmem86b.L, mhc2-daal.L, tgfbr3.S, asic1.L, slc7a8.L, cers5.S, gria2.L, pdgfra.S, rhd.S, cpeb1.S, rapgef4.L, scamp1.S, ackr5.L, fgfr3.S,
slc75a1.S, kcnab2.S, pcdhga3.L, pcdha13.L, tnfrsf10b.L, shisa6.L, il6st.S, dgke.S, rtp3.S, fzd2.S, atp7b.L, bnip3l.L, grm3.L, slc5a3.L, zng1a.S, rgs9bp-c.L, tlr5.L, rhbdl1.L, gpr162.S, slc7a11.L, xk.L, rmdn2.S, XB990656.L, scara5.S, p2ry12.L,
clcn5.L, ugt1a1.L, stt3b.S, tesc.S, slc22a20.L, tjap1.S, entrep1.L, gipr.L, tmem19.L, slco3a1.L, fndc3b.L, slc44a1.S, vsig10.L, rap2c.L, eps15l1.L, tmed5.L, hrh4.f7.L, abca3.L, ttyh3.S, ajap1.L, gnrhr.L, alg2.L, slc4a3.L, slitrk6.S, prkcb.S,
zdhhc6.S, b3galt2l.7.S, adgrl2.L, XB22061511.L, mtnr1b.S, tlcd4.L, slc6a16.L, zdhhc1.S, slc6a2.S, drd2.L, tspan16.S, svop.L, itgb4.S, agrn.S, krasl.S, gpx8.S, ubiad1.S, slc36a1.S, slc25a13.S, pigq.L, prrt3.S, stk24.S, mip.L, rtn3.L, abcd2.L,
aqp1.L, ano1.L, igf1r.L, vegfb.L, prph2l.S, XB5844514.S, slitrk2.S, slc39a1.L, qsox2.S, lrrn1.S, pigw.S, snap25.L, mchr2.L, pcdh10.S, slc35a1.S, slc6a17.S, susd1.S, slco1b3.L, cacna1c.S, sema4c.S, plppr3.S, kit.S, chrm2.L, slc15a2.S, pcdh7.L,
zdhhc14.S, mtnr1a.S, opn7b.L, cpe.L, stt3a.L, reep3.L, itga4.L, arhgef11.S, drd5.S, tmem145.S, dnz1.L, itgav.L, tm2d3.L, tmtopnb.L, palm.L, mpv17.L, l1cam.S, tmem205.L, kcng2.S, adgrf1.S, aplp1.L, selenoi.S, tspan6.L, cldn2.L, hhipl1l.L,
tmem38b.S, gapvd1.L, gpr78.L, cdipt.L, arfgef1.L, grk7.S, XB5954440.L, popdc2.S, b3gat1.S, slc6a9.S, tmem255a.S, cntnap1.L, kcna2.L, bcl2l2.L, rgr.S, cd248.S, tp53i11.S, tmem178a.L, yipf5.S, slc24a2.L, sdhd.S, hrh3.S, pth1r.S, rxfp1.L, tmem35b.S,
neo1.L, c5ar1.S, fam174b.S, stx10.L, slc8a2.S, pik3r1.S, il1rap.S, unc5c.S, oxtr.L, cd63.S, clrn2.L, prph2.S, kcnj16.L, grin2a.S, necap1.L, gpr35.L, surf4.2.L, serinc4.S, krtcap3.L, vamp7.L, b3gnt5.S, cmtm3.S, scn4b.S, aqp9.S, sidt1.S,
slc25a5.L, dnajc5g.L, p2ry6.S, tmco1.S, rab29.S, tcirg1.L, ei24.S, ormdl1.L, slc60a1.L, tmem50a.S, hs6st3.S, elfn1.S, slc29a3.L, frs2.L, rnf150.S, chst10.L, cd81.S, bst1.L, cdh2.L, rnf149.L, tmc4.L, tm4sf18.L, nrp2.S, laptm5.L, traf3.S,
slc22a7.L, grm8.L, tyk2.L, ghsr.S, fas.L, cyp2j6.S, atp13al.L, ifitm5.L, clcc1.S, lrtm1.L, tmem65.L, slc39a9.S, slc2a2.S, slc45a3.L, drd1c.L, lhcgr.L, slc15a2.L, rtp3e.L, arhgap1.L, b3gat1l.S, myadml2.L, arhgef12.S, sfxn1.L, slc38a12.L, emp2.L,
c1galt1.L, psen2.S, gpbar1.L, tmem38a.S, arfrp1.L, slc6a15.S, paqr6.S, npc1.L, f2r.L, cd63.L, cat2.S, abcc4.L, tlr12.L, cadm3.L, robo3.L, or11l1.18.L, gosr1.L, tm9sf3.L, best3.L, kcns3.S, abcc1.L, slc50a1.L, alg10.L, mag.L, gpr83.2.S,
ubac2.S, gria1.L, bcap29.L, rnf128.S, slc6a6.L, ndufs8.L, megf8.S, ddr2.S, elovl4.S, cacng7.L, slc4a4.S, plpp3l.L, rft1.L, ntrk3.L, tspan13.L, adipor1.L, anxa1.2.S, acer1.L, cnih2.L, slc4a4.L, dhrs3.S, itga7.L, htr5a.L, btn2a2.L, gpr37.L,
vasn.S, ctdnep1.L, slc4a1.S, srd5a1.S, pcdhgc4.S, atp5f1b.L, opn8.L, mtch2.S, stom.L, clic5.L, ccdc167.S, slc36a1.L, gnai1.S, mmp14.L, atp1a3.L, pkd2l1.S, ano10.L, golm1.L, gpr171.L, drd1.L, tlr22.S, slc29a3.S, cnga1.L, spint1.L, slc27a4.L,
clic1.S, ror2.S, p2ry11.S, slc13a2.S, shisal1.L, slc17a9.L, insr.S, vti1a.L, slc9a7.L, pcdh19.L, adra1d.L, srd5a2.S, XB990816.L, adam28.L, mcub.S, XB5796356.S, mtmr3.S, calcr.S, kcnj1.S, hacd1.S, htr5a.S, kcnk1.S, atp6v1h.L, atp6ap1.S, pcdh11x.L,
ric1.L, cdh11.S, dnajc5b.L, chpt1.L, bace1.S, trhde.S, chrnb2.S, tm9sf3.S, calcrl.L, ndufs6.L, pex1.L, lvrn.L, slc13a4l.L, slc19a3.2.L, ntsr1.S, tm4sf20.L, zdhhc16.S, lman2l.L, rab40c.L, tor4a.S, tmem98.S, rhbdl2.L, mfsd8.L, kcnv2.L, tmem9b.S,
pdgfb.S, map3k12.L, grik2.L, cds2.S, unc5b.L, il1rap.L, azin2.S, msmo1.S, bcl2l2.S, p2rx1.L, calhm1.S, aplp2.L, afg3l2.L, plcb3.L, greb1l.L, fbxl20.L, kcne5.L, kcne4.S, reep1.S, acp4.S, cd74.L, sorcs1.S, cd36.L, shisa3.L, rnf217.L,
spry2.L, sema5b.S, rims3.S, acvrl1.L, slc7a11.S, dennd5a.S, tmem129.L, ccr3.L, cers2.S, ostc.S, XB5937757.L, sh2b2.L, man1a1.L, sctr.L, phb1.S, kcnk2.S, slc2a9l.L, dlg4.S, jag1.L, frem3.L, sytl4.L, ocel1.2.L, palm2akap2.S, map3k13.L, cdh15.S,
mmp15.S, slc39a10.S, sec61g.L, cacng4.S, cltb.L, npffr2.L, xpr1.L, frem1l.L, syngr4.S, gpr83.2.L, has-rs.S, nceh1.S, slc35c1.S, fam234b.L, tmed9.S, jph1.S, marco.L, cplx3.L, sgcb.S, slc38a1.L, fzd1.L, tmem115.S, pik3r4.S, adam9.L, kcng3.S,
dse.S, scn4b.L, paqr9.L, panx2.L, insrr.S, dcc.L, stoml1.L, mhc2-dbb.L, hacd2.S, tmem184a.L, scnn1d.L, rhebl1.S, kitlg.L, tmem248.S, tmem183a.L, chmp3.S, lrfn1.S, vsir.L, elmo2.L, elovl7.S, tmem145.L, cers1.S, picalm.S, fzd6.L, gprc5cl2.L,
grm3.S, chst13.L, rap1b.L, gabbr1.L, pla2r1.L, mep1b.S, ddr1.L, mip.S, syt4.S, fut9.L, xylt2.L, msln.L, ifitm1.L, shisa1.L, zdhhc20.L, mfsd11.S, ednrb2.L, sec11c.S, pcdh8.2.L, cyp27c1.S, dgkq.L, stx1b.L, slc5a6.L, slc26a4.3.L, unc5c.L,
chrna7.S, tspan15.S, loxl3.S, slc1a5.S, spry1.S, p2rx2.L, slc30a10.L, itga11.S, kcnj11.S, gpr6.L, sdha.L, tmem63b.L, plcd4.S, zdhhc6.L, slc9d1.L, cldn18.L, glt8d2.L, nox5.S, plp2.S, tmprss4.L, stab2.L, pde3b.S, aqp2.L, sfxn4.L, cxcr1.S,
vps35.L, robo4.S, ramp3.L, fgfr2.L, gnai1.L, slc71a1.L, cept1.S, lyve1.L, atp11a.S, stx5.S, syt5.L, snx8.L, ptgfrn.S, gpr162.L, tmem120b.L, adgra3.L, slc7a5.L, slc8b1.L, tmed5.S, itpripl2.L, b3gnt3.2.L, rab24.S, dock5.L, htr7l.L, phlpp2.L,
pick1.L, esam.S, frs2.S, srd5a3.S, dapp1.S, plpp4.L, tspan4.S, gpr89b.L, pex19.L, mchr2.S, cacna1s.S, app.S, fut6.2.L, sstr3.S, atp2c2.L, ano4.L, manbal.L, sppl3.S, s1pr1.S, slc30a9.S, ccr7.L, tmem45b.L, slc32a1.S, bin1.L, pkd1l2.L,
slc49a3.S, slc45a4.L, fxyd1.L, tvp23b.S, cxcr1.L, avpr2.S, b3galt2l.2.L, tm2d2.L, gprc5cl1.S, mfsd12.S, XB5873314.L, ptgfr.S, fzd1.S, vtcn1.2.L, slc60a2.S, cyb5r3.L, gpr180.S, scamp3.L, tmbim1.S, atp7a.L, cacna2d1.L, tmem132c.L, jag1.S, ssr4.L, orai2.L,
hs6st1.S, sri.S, gabra5.L, htr2c.S, slc20a1.L, slc39a1l.L, ndufa12.S, scn5a.L, htr2a.L, tmem30c.L, tmcc1.S, npr1.S, slc5a8.L, fgfr1.L, disp2.L, tspan7.L, slc1a5.L, sv2c.S, XB5947741.L, efna5.L, sema5b.L, kcnn3.L, tmem233.L, il11ra.L, kcnj12.L,
dscam.L, XB5769266.L, plcd4.L, ptger4.S, chst14.L, fzd8.S, epha2.S, epha2.L, slc6a14.2.L, tmem165.S, ust.S, dll1.L, cers5.L, tlcd2.L, upk1a.L, slc38a10.L, gabrg2.L, slc22a4.S, tmed6.L, tmem165.L, pdgfc.L, abcb7.L, htr1b.L, piezo1.L, ebi3.S,
gpr85.L, gpa33.S, tmed7.L, tmed2.L, rnasek.L, atp12a.S, tgfbr2.L, chst12.L, ephb1.S, npdc1.S, eps15l1.S, fam174a.S, cldn8.S, cdh13.L, tmem179.L, gpr85.S, slc26a10.S, gpr27.S, adrb1.L, piezo2.S, smco4.L, cd276.L, slc4a2.S, mxra5.L, tmem14a.S,
paqr8.L, lpar3.L, prph2l.L, slc25a44.L, mc2r.L, XB5992703.L, slc6a3.S, npr3.L, atp5mc3.S, fam163b.S, slc45a1.L, slc9a4.S, slc38a5.S, snph.S, sfxn5.L, glra3.S, tmprss13.L, notch1.S, sort1.S, vstm2b.L, XB5901009.L, XB996286.L, tap2.L, gpr45.L, prtg.L,
ssc4d.S, asph.L, tmem255a.L, c1galt1.S, khdrbs1.S, slc26a11.L, plekha3.L, sema4d.S, tgfbr2l.L, sppl3.L, gnao1.S, b3galt2l.6.S, atp9b.L, chodl.L, tspan15.L, ier3ip1.S, dnajc25.S, mims1.S, gpr101.L, cldn14.S, cd37.L, pofut3.L, kcne1.L, cdh7.L, slc23a3.S,
sec61g.S, phlda2.L, opnpt.L, sh3gl2.L, ptger2.S, snap91.S, or51ao2.L, trhr2.L, flt4.S, reep6.L, tmprss5.L, cdh8.L, f2r.S, rheb.L, cldn22.S, rtn4.L, itm2a.S, traf3.L, psen2.L, tgm1.S, slc37a1.S, atp1b3.L, tmem98.L, reep1.L, bnip3.L,
rer1.L, dlg1.L, slitrk2.L, ano10l.L, tmem181.L, cd63l.L, trabd2b.S, slc30a5.L, tmem63c.L, bmpr1a.S, gabrb3.S, efna3.L, rap1b.S, grid2.S, st14.L, yipf1.L, chrm1.S, zdhhc24.L, acvr1.L, adra1a.S, ifitm1.S, dcbld2.L, elovl5.S, atp1b1.S, bcap29.S,
slc25a39.L, gabra5.S, tnfsf10.S, itpr1.L, surf1.L, ebp.L, slc37a4.L, kremen1.L, tspan32.L, atp2b2.S, tmem41b.L, nphs1.S, b3glct.S, syt3.S, slc7a10.L, sema4b.S, rnf130.L, adra1d.S, tmem256.L, degs3.S, cd93.S, zdhhc7.S, nsg1.L, epha7.S, ptprh.L,
rprml.L, slc9a7.S, dlk2.S, cpeb1.L, htr3a.L, il13ra1.L, tmem114.L, cldn16.S, npr3.S, cnih2.S, dcc.S, pcdh9.L, dnajc5b.S, rgs5.S, nradd.S, kcnj11.L, erbb2.S, cdh16.L, kcnk7.L, trpv2.S, ano8.L, chrm1.L, flot1.S, gdi2.S, acvr1.S,
p2ry14.S, laptm4b.L, mgat3.L, gpr107.L, slc26a2.S, serinc5.L, mfn1.L, sh3d21.S, rab30.S, slc35a4.S, crhr1.S, slc39a3.S, tspan17.S, marveld2.L, f2rl1.S, tm9sf1.S, kcnc3.L, fam241b.L, tmem50b.S, tmem63a.L, plxdc2.S, atp13a5l.3.L, arfgef1.S, tram2.S, ostc.L,
sdr42e1.L, pef1.L, apcdd1l.S, kcnj5.S, slc40a1.L, lrrc8c.L, tmem179.S, xkr9.S, gabrr2.L, ocel1.2.S, adgrb2.L, scnn1b.S, ednrb.L, f2rl2.S, timm50.S, pals2.L, atf6b.S, vamp8.L, adora2b.S, slc8a1.S, gpr84.L, kdelr3.L, atp6ap2.S, rtp3a.3.S, leprotl1.S,
cystm1.L, ptpn4.S, tmem120a.L, slc15a4.S, slc26a4.L, slc25a40.L, pdgfd.S, nlgn4x.S, slc25a51.L, atp6ap2.L, slc12a6.S, nectin2.S, colec12.S, ace2.L, il17re.L, cnp.L, slco1a2.L, chrm4.L, gpr88.S, tbc1d9b.S, agpat1.S, gpr155.S, atp8b4.S, rap2b.S, plpp3.S,
aqp7.L, oxa1l.L, slc23a2.L, tex261.S, trpv6.L, oprl1.L, il6st.L, atp13a4.L, atp6ap1.L, chst9l.3.S, ncln.L, osmr.S, slc1a6.L, plekha4.L, or51ao2.S, krasl.L, adora1.S, stt3a.S, crls1.S, cfl2.L, sh3gl3.S, mfsd2b.L, kcnh6.S, mc4r.L, tm4sf5.S,
tmem254.S, tjap1.L, avpr2.L, or51g2.L, b3gnt7.L, nalcn.S, gp1bb.L, gpr149.S, gcnt2.2.L, slc12a5.L, gpr171.S, cnnm4.L, esam.L, tram2.L, chrna2.S, sv2a.S, cacng8.L, piezo1.S, nmt1.L, slc4a1.L, itga3.L, cdh26.S, tmem54.S, kcnk5.S, tlcd3a.S,
upk1b.S, antxr1.L, upk1b.L, tspan9.S, creld1.L, kcnq4.S, tmem200c.S, spry4.S, kcnk6.L, gpr151b.S, slc35e1.L, cnnm2.L, plcd3.S, chst12.S, cdh9.S, cds1.L, cyyr1.S, cdh7.S, jph3.L, fdft1.L, slc30a2.S, ap4m1.S, adgrl4.L, vps26b.L, mal.L,
p2ry1.S, serinc1.L, mtarc1.S, vstm2b.S, herpud2.L, chrm2.S, znrf2.L, sppl2b.S, slc7a4.L, mcub.L, ackr5.S, egfl6.L, gpr83.L, mpzl1.S, tnmd.L, ebpl.S, paqr3.S, abca4.L, sec11a.S, atp6v1c1.L, slc34a2.S, galr2.S, dctn2.S, chst8.L, bmpr2.S,
il13ra2.L, slc2a13.L, tmc1.L, fam8a1.L, rab27a.L, tmem14c.L, il18r1.L, lpcat1.S, plscr2.S, gp1bb.S, lrrc4c.L, serinc1l.L, laptm5.S, mpzl3.L, vipr1.S, stx4.L, b3gnt7.S, ror2.L, epha3.L, pomt2.L, degs1.L, slc20a1.S, fat4.S, prrt3.L, cyyr1.L,
cnih4.L, slc25a1.L, extl2.L, cd40.S, slc35a2.S, sec61a1.L, tspan17.L, robo1.L, kras.L, chrna1.2.L, lmtk2.S, sypl2.S, cldn6.L, zdhhc20.S, dag1.S, adam10.L, ptpn4.L, ltb4r.S, adcy6.L, kcnc2.S, pex13.L, vamp1.L, sec22b.L, abca5.L, gpr75.L,
slc30a6.L, tm9sf2.S, gpr22l.L, arhgef12.L, cmtm6.S, abcc13.L, sytl1.S, cd93.L, slc25a42.L, abca2.L, gprc5b.S, lrrc8d.S, ocln.S, gabrr2.S, plxnc1.L, dsg2.S, sv2b.L, plp1.L, spry2.S, boc.L, serac1.L, ano9.L, slc47a2.S, osbp2.L, mrc2.S,
atp8b4.L, gpr21.L, tspan2.S

Genes annotated directly: located in, ISS; IEA (7):
- dnajc5.S (DnaJ heat shock protein family (Hsp40) member C5 S homeolog)
- pi4k2a.L (phosphatidylinositol 4-kinase type 2 alpha L homeolog)
- sigmar1.L (sigma non-opioid intracellular receptor 1 L homeolog)
- slc25a24.S (solute carrier family 25 member 24 S homeolog)
- adcy9.L (adenylate cyclase 9 L homeolog)
- meak7.L (MTOR associated protein, eak-7 homolog L homeolog)
- tmem258.L (transmembrane protein 258 L homeolog)

Genes annotated directly: located in, ISS (15):
- mmgt1.L
- emc1.L
- mmgt1.S
- stk11.L (serine/threonine kinase 11 L homeolog)
- abhd6.L (abhydrolase domain containing 6 L homeolog)
- cdk5.L (cyclin-dependent kinase 5 L homeolog)
- abhd6.S (abhydrolase domain containing 6 S homeolog)
- emc4.L
- cybrd1.L (cytochrome b reductase 1 L homeolog)
- glmp.S
- emc10.L
- slc25a24.L (solute carrier family 25 member 24 L homeolog)
- borcs5.L (BLOC-1 related complex subunit 5 L homeolog)
- glmp.L
- pik3r5.S (phosphoinositide-3-kinase regulatory subunit 5 S homeolog)

Genes annotated directly: located in, IEA; ISS (11):
app.L, atp1a1.S, atp1a2.S, cftr.L, emc6.S, kdelr2.L, popdc1.L, popdc1.S, psen1.L, rho.2.L, XB5871033.L

GO term: membrane
A lipid bilayer along with all the proteins and protein complexes embedded in it and attached to it.
Identifier: GO:0016020
Parent terms: is a cellular anatomical structure
Child terms with annotated genes: plasma membrane (2713); clathrin-coated pit (52); outer membrane (133); extrinsic component of membrane (39); organelle membrane (2556); phagophore assembly site membrane (14); nuclear outer membrane-endoplasmic reticulum membrane network (837); coated membrane (65); side of membrane (36); plasma membrane region (478); membrane protein complex (527); membrane microdomain (70)
